# 1,4-dihydroxyanthraquinone

Organism: Homo sapiens
Source: Harmonizome dataset CTD Gene-Chemical Interactions
Set type: chemical
Association: gene-chemical associations by manual literature curation
Measurement: association by literature curation

Genes (8):
- AHR (aryl hydrocarbon receptor)
- ALB (albumin)
- ESR1 (estrogen receptor 1)
- UGT1A1 (UDP glucuronosyltransferase family 1 member A1)
- UGT1A10 (UDP glucuronosyltransferase family 1 member A10)
- UGT1A7 (UDP glucuronosyltransferase family 1 member A7)
- UGT1A8 (UDP glucuronosyltransferase family 1 member A8)
- UGT1A9 (UDP glucuronosyltransferase family 1 member A9)

Link: http://ctdbase.org/detail.go?type=chem&acc=C034890
